positive regulation of cell size
Caenorhabditis elegans, Gene Ontology annotations

Any process that increases cell size.

Identifier: GO:0045793
Synonyms: up regulation of cell size; up-regulation of cell size; upregulation of cell size
Parent terms: is a regulation of cell size
Aspect: biological process
Evidence codes: IMP mutant phenotype

Genes annotated directly (5):
- dbl-1 (Protein dbl-1): involved in, IMP PMID:12397107
- sma-1 (Spectrin beta chain): involved in, IMP PMID:12397107
- sma-3 (Dwarfin sma-3): involved in, IMP PMID:12397107
- sma-4 (Dwarfin sma-4;MH2 domain-containing protein): involved in, IMP PMID:12397107
- spe-10 (Palmitoyltransferase spe-10): involved in, IMP PMID:2744235
